WASHC3 (Homo sapiens): relations recorded in MSigDB transcription factor motif sets

WASHC3 has its expression controlled by FOXA1; FOXO4.